Organism: Homo sapiens
Source: miEAA, GO Annotations indirect mature

microRNAs (439):
hsa-miR-8485, hsa-miR-654-5p, hsa-miR-762, hsa-miR-6756-5p, hsa-miR-6835-3p, hsa-miR-4512, hsa-miR-34b-3p, hsa-miR-4735-5p, hsa-miR-4300, hsa-miR-629-3p, hsa-miR-7152-3p, hsa-miR-5582-3p, hsa-miR-6864-3p, hsa-miR-5007-5p, hsa-miR-92a-2-5p, hsa-miR-6773-3p, hsa-miR-519a-3p, hsa-miR-5195-3p, hsa-miR-6760-3p, hsa-miR-4421, hsa-miR-6720-5p, hsa-miR-3151-5p, hsa-miR-4707-3p, hsa-miR-5698, hsa-miR-508-5p,
hsa-miR-93-5p, hsa-miR-5009-3p, hsa-miR-3187-3p, hsa-miR-486-5p, hsa-miR-4275, hsa-miR-5586-3p, hsa-miR-7113-3p, hsa-miR-642a-5p, hsa-miR-548ah-3p, hsa-miR-495-3p, hsa-miR-2682-3p, hsa-miR-3202, hsa-miR-1183, hsa-miR-4433b-5p, hsa-miR-761, hsa-miR-4660, hsa-miR-605-5p, hsa-miR-129-5p, hsa-miR-527, hsa-miR-454-3p, hsa-miR-4680-5p, hsa-miR-612, hsa-miR-6796-3p, hsa-miR-3613-3p, hsa-miR-2116-5p,
hsa-miR-194-3p, hsa-miR-4715-3p, hsa-miR-208a-3p, hsa-miR-4646-3p, hsa-miR-30a-5p, hsa-miR-3176, hsa-miR-6787-3p, hsa-miR-498-5p, hsa-miR-3619-5p, hsa-miR-4712-3p, hsa-miR-24-3p, hsa-miR-3127-3p, hsa-miR-3714, hsa-miR-3116, hsa-miR-302e, hsa-miR-200a-3p, hsa-miR-379-5p, hsa-miR-147b-3p, hsa-miR-216a-5p, hsa-miR-10a-5p, hsa-miR-520c-3p, hsa-miR-211-5p, hsa-miR-6860, hsa-miR-4684-3p, hsa-miR-5001-5p,
hsa-miR-4775, hsa-miR-8063, hsa-miR-759, hsa-miR-1271-3p, hsa-miR-20b-5p, hsa-miR-196b-5p, hsa-miR-3148, hsa-miR-605-3p, hsa-miR-548aq-3p, hsa-miR-6890-3p, hsa-miR-302a-3p, hsa-miR-4778-5p, hsa-miR-6499-3p, hsa-miR-432-5p, hsa-miR-4481, hsa-miR-1296-3p, hsa-miR-365b-3p, hsa-miR-4635, hsa-miR-130a-3p, hsa-miR-6820-3p, hsa-miR-577, hsa-miR-4699-3p, hsa-miR-5589-5p, hsa-miR-4643, hsa-miR-6759-3p,
hsa-miR-19a-3p, hsa-miR-509-3p, hsa-miR-154-5p, hsa-miR-204-5p, hsa-miR-1913, hsa-miR-526b-3p, hsa-miR-4722-5p, hsa-miR-22-5p, hsa-miR-4433a-5p, hsa-miR-6836-3p, hsa-miR-6504-3p, hsa-miR-17-5p, hsa-miR-7974, hsa-miR-6731-5p, hsa-miR-4731-5p, hsa-miR-548j-3p, hsa-miR-607, hsa-miR-146b-3p, hsa-miR-643, hsa-miR-424-5p, hsa-miR-302c-3p, hsa-miR-3922-3p, hsa-miR-3187-5p, hsa-miR-3163, hsa-miR-122-5p,
hsa-miR-185-5p, hsa-miR-548g-5p, hsa-miR-4749-5p, hsa-miR-6889-3p, hsa-miR-3672, hsa-miR-4255, hsa-miR-92a-3p, hsa-miR-5697, hsa-miR-6754-5p, hsa-miR-4797-5p, hsa-miR-6832-3p, hsa-miR-145-5p, hsa-miR-3617-5p, hsa-miR-7107-5p, hsa-miR-106b-5p, hsa-miR-548s, hsa-miR-4666a-5p, hsa-miR-15b-5p, hsa-miR-548f-5p, hsa-miR-550a-5p, hsa-miR-520e-3p, hsa-miR-6827-5p, hsa-miR-6845-5p, hsa-miR-1470, hsa-miR-579-3p,
hsa-miR-6781-5p, hsa-miR-4743-5p, hsa-miR-192-5p, hsa-miR-150-5p, hsa-miR-6726-5p, hsa-miR-940, hsa-miR-4524a-3p, hsa-miR-196a-3p, hsa-miR-6819-3p, hsa-miR-563, hsa-miR-1208, hsa-miR-100-5p, hsa-miR-6854-3p, hsa-miR-5571-3p, hsa-miR-3666, hsa-miR-1267, hsa-miR-380-5p, hsa-miR-518a-5p, hsa-miR-181a-2-3p, hsa-miR-4650-3p, hsa-miR-939-3p, hsa-miR-6510-5p, hsa-miR-15a-5p, hsa-miR-3936, hsa-miR-7-1-3p,
hsa-miR-623, hsa-miR-7114-5p, hsa-miR-1287-3p, hsa-miR-1307-3p, hsa-miR-6813-5p, hsa-miR-6081, hsa-miR-4774-3p, hsa-miR-548x-3p, hsa-miR-6085, hsa-miR-3139, hsa-miR-128-1-5p, hsa-miR-6893-5p, hsa-miR-7151-3p, hsa-miR-6501-5p, hsa-miR-509-3-5p, hsa-miR-509-5p, hsa-miR-8089, hsa-miR-29b-3p, hsa-miR-455-3p, hsa-miR-590-3p, hsa-miR-5189-5p, hsa-miR-6804-3p, hsa-miR-668-3p, hsa-miR-6778-3p, hsa-miR-6833-5p,
hsa-miR-6807-5p, hsa-miR-3662, hsa-miR-218-5p, hsa-miR-4270, hsa-miR-548av-3p, hsa-miR-4469, hsa-miR-215-5p, hsa-let-7a-5p, hsa-miR-3646, hsa-miR-4423-5p, hsa-miR-4498, hsa-miR-497-5p, hsa-miR-4677-5p, hsa-miR-4691-3p, hsa-miR-155-5p, hsa-miR-19b-3p, hsa-miR-4492, hsa-miR-6732-5p, hsa-miR-744-3p, hsa-miR-199a-3p, hsa-miR-6867-3p, hsa-miR-4279, hsa-miR-4287, hsa-miR-3121-5p, hsa-miR-520g-3p,
hsa-miR-891a-3p, hsa-miR-4295, hsa-miR-4533, hsa-miR-339-5p, hsa-miR-1233-5p, hsa-miR-4745-5p, hsa-miR-4306, hsa-miR-3064-3p, hsa-miR-6849-3p, hsa-miR-4756-3p, hsa-miR-6877-3p, hsa-miR-550a-3-5p, hsa-miR-128-2-5p, hsa-miR-4505, hsa-miR-519b-3p, hsa-miR-676-5p, hsa-miR-4418, hsa-miR-1250-3p, hsa-miR-205-5p, hsa-miR-21-5p, hsa-miR-6756-3p, hsa-miR-520h, hsa-miR-671-5p, hsa-miR-215-3p, hsa-miR-28-5p,
hsa-miR-4768-3p, hsa-miR-125b-5p, hsa-miR-4454, hsa-miR-4428, hsa-miR-548aj-3p, hsa-miR-4258, hsa-miR-764, hsa-miR-6757-3p, hsa-miR-4667-3p, hsa-miR-365a-3p, hsa-miR-33a-3p, hsa-miR-641, hsa-miR-8085, hsa-miR-302d-3p, hsa-miR-32-3p, hsa-let-7e-5p, hsa-miR-1468-3p, hsa-miR-5584-3p, hsa-miR-93-3p, hsa-miR-7-2-3p, hsa-miR-203a-3p, hsa-miR-185-3p, hsa-miR-141-3p, hsa-miR-561-5p, hsa-miR-512-3p,
hsa-miR-3938, hsa-miR-18a-3p, hsa-miR-5008-5p, hsa-miR-186-3p, hsa-miR-548aw, hsa-miR-548am-3p, hsa-miR-5584-5p, hsa-miR-6762-5p, hsa-miR-513b-5p, hsa-miR-106a-5p, hsa-miR-4706, hsa-miR-301a-3p, hsa-miR-596, hsa-miR-1285-3p, hsa-miR-1253, hsa-miR-212-5p, hsa-miR-377-5p, hsa-miR-766-3p, hsa-miR-1205, hsa-miR-5004-3p, hsa-miR-409-3p, hsa-miR-548an, hsa-miR-8055, hsa-miR-708-5p, hsa-miR-485-5p,
hsa-miR-5001-3p, hsa-miR-548aj-5p, hsa-miR-627-3p, hsa-miR-5688, hsa-miR-550b-2-5p, hsa-miR-6775-5p, hsa-miR-6829-3p, hsa-miR-214-3p, hsa-miR-585-5p, hsa-miR-520d-3p, hsa-miR-6760-5p, hsa-miR-125a-5p, hsa-miR-6809-5p, hsa-miR-20a-5p, hsa-miR-4252, hsa-miR-4499, hsa-miR-3152-5p, hsa-miR-4719, hsa-miR-5696, hsa-miR-3158-5p, hsa-miR-548x-5p, hsa-miR-143-5p, hsa-miR-4668-5p, hsa-miR-520a-3p, hsa-miR-5006-3p,
hsa-miR-324-3p, hsa-miR-920, hsa-miR-301b-3p, hsa-miR-5690, hsa-miR-548e-5p, hsa-miR-367-5p, hsa-miR-4755-5p, hsa-miR-6798-5p, hsa-miR-3926, hsa-miR-92b-3p, hsa-miR-4451, hsa-miR-3663-5p, hsa-miR-335-3p, hsa-miR-4294, hsa-miR-6715b-3p, hsa-miR-4701-5p, hsa-miR-1227-5p, hsa-miR-1184, hsa-miR-2276-3p, hsa-miR-3944-5p, hsa-miR-588, hsa-miR-4685-3p, hsa-miR-4435, hsa-miR-6892-3p, hsa-miR-6778-5p,
hsa-miR-6512-3p, hsa-miR-4456, hsa-miR-4524b-3p, hsa-miR-125a-3p, hsa-miR-27a-3p, hsa-miR-1304-3p, hsa-miR-4644, hsa-miR-548ae-3p, hsa-miR-6768-3p, hsa-miR-6506-5p, hsa-miR-3943, hsa-miR-8064, hsa-miR-661, hsa-miR-519d-3p, hsa-miR-1234-3p, hsa-miR-124-5p, hsa-miR-4484, hsa-miR-5693, hsa-miR-615-3p, hsa-miR-3190-3p, hsa-miR-1252-3p, hsa-miR-519c-3p, hsa-miR-664b-3p, hsa-miR-5089-5p, hsa-miR-6090,
hsa-miR-504-3p, hsa-miR-128-3p, hsa-miR-6775-3p, hsa-miR-222-3p, hsa-miR-6768-5p, hsa-miR-484, hsa-miR-6831-3p, hsa-miR-4441, hsa-miR-6877-5p, hsa-miR-6791-3p, hsa-miR-2861, hsa-miR-4482-3p, hsa-miR-16-5p, hsa-miR-6766-5p, hsa-miR-195-5p, hsa-miR-22-3p, hsa-miR-3529-5p, hsa-miR-153-5p, hsa-miR-6089, hsa-miR-4712-5p, hsa-miR-302b-3p, hsa-miR-2276-5p, hsa-miR-5591-5p, hsa-miR-375-3p, hsa-miR-331-3p,
hsa-miR-6828-5p, hsa-miR-4438, hsa-miR-6884-5p, hsa-miR-3658, hsa-miR-208b-3p, hsa-miR-130b-3p, hsa-miR-619-5p, hsa-miR-562, hsa-miR-6769a-5p, hsa-miR-6808-5p, hsa-miR-4480, hsa-miR-4753-5p, hsa-miR-541-3p, hsa-miR-5090, hsa-miR-6781-3p, hsa-miR-615-5p, hsa-miR-7156-3p, hsa-miR-3164, hsa-miR-7850-5p, hsa-miR-6079, hsa-miR-124-3p, hsa-miR-5699-3p, hsa-miR-3137, hsa-miR-17-3p, hsa-miR-5787,
hsa-miR-6742-5p, hsa-miR-4316, hsa-miR-372-3p, hsa-miR-373-3p, hsa-miR-6769b-5p, hsa-miR-1291, hsa-miR-770-5p, hsa-miR-4762-5p, hsa-miR-744-5p, hsa-miR-7159-3p, hsa-miR-6838-5p, hsa-miR-6736-3p, hsa-miR-520b-3p, hsa-miR-499a-5p

microRNA set: negative regulation of hippo signaling (GO:0035331)
